Organism: Homo sapiens
Source: Probes & Drugs

Targets (4):
- KMT2A (lysine methyltransferase 2A): biochemical pActivity 4.53
- MEN1 (menin 1): biochemical pActivity 4.53
- PTP4A3 (protein tyrosine phosphatase 4A3): cellular pActivity 4.33
- REP: biochemical pActivity 4.42

Compound: Sciadopitysin
